# positive regulation of protein localization to early endosome

Organism: Xenopus tropicalis
Source: Gene Ontology annotations
Aspect: biological process
Evidence codes: IBA biological aspect of ancestor

Any process that activates or increases the frequency, rate or extent of protein localization to early endosome.

Genes annotated directly: involved in, IBA (5):
- ezr (ezrin)
- nf2 (NF2, moesin-ezrin-radixin like (MERLIN) tumor suppressor)
- LOC100485014 (merlin)
- rdx (radixin)
- msn (moesin)

Identifier: GO:1902966
Synonyms: positive regulation of protein localisation in early endosome; positive regulation of protein localisation to early endosome; positive regulation of protein localization in early endosome; up regulation of protein localisation in early endosome; up regulation of protein localisation to early endosome; up regulation of protein localization in early endosome
Parent terms: is a regulation of protein localization to early endosome; is a positive regulation of protein localization to endosome
Regulates: positively regulates protein localization to early endosome
